GO term: NarGHI complex
Species: Escherichia coli K-12
Database: Gene Ontology annotations
Description: A heterotrimeric protein complex with iron-sulfur and molybdenum cofactors that functions as a terminal reductase in electron transport pathways that operate during anaerobic nitrate respiration. In E. coli electrons are passed from the FdnGHI complex to the NarGHI complex via menoquinone and menaquinol. Within NarGHI, electrons are passed from the two heme molecules in the NarI subunit down a Fe-S cluster chain in the NarH and NarG subunits to the Molybdenum cofactor, Mo-bisMGD, in the NarG subunit.
Identifier: GO:0044799
Synonyms: cytoplasmic membrane-bound quinol-nitrate oxidoreductase; nitrate reductase A
Parent terms: is a nitrate reductase complex; is a plasma membrane protein complex; is a respiratory chain complex
Aspect: cellular component
Evidence codes: IDA direct assay; IPI physical interaction

Genes annotated directly (3):
- narH (nitrate reductase A subunit beta): part of, IDA PMID:12910261; IPI PMID:15122898; IDA PMID:4151408
- narG (nitrate reductase A subunit alpha): part of, IDA PMID:12910261; IPI PMID:15122898; IDA PMID:4151408
- narI (nitrate reductase A subunit gamma): part of, IDA PMID:12910261; IPI PMID:15122898; IDA PMID:4151408
